microRNA set: TSSC1
Species: Homo sapiens
Database: miEAA, NPInter mature

microRNAs (6):
hsa-miR-20b-3p, hsa-miR-519d-3p, hsa-miR-106a-3p, hsa-miR-93-3p, hsa-miR-526b-3p, hsa-miR-106b-3p
